Organism: Homo sapiens
Source: miEAA, miRWalk GO mature

microRNAs (78):
- hsa-let-7a-5p
- hsa-let-7b-5p
- hsa-let-7c-5p
- hsa-let-7f-5p
- hsa-miR-1-3p
- hsa-miR-100-5p
- hsa-miR-103a-3p
- hsa-miR-106b-5p
- hsa-miR-10a-5p
- hsa-miR-1226-3p
- hsa-miR-1226-5p
- hsa-miR-125a-5p
- hsa-miR-125b-5p
- hsa-miR-128-3p
- hsa-miR-1287-5p
- hsa-miR-132-3p
- hsa-miR-145-5p
- hsa-miR-146a-5p
- hsa-miR-146b-5p
- hsa-miR-148b-5p
- hsa-miR-149-5p
- hsa-miR-151a-3p
- hsa-miR-155-5p
- hsa-miR-15a-5p
- hsa-miR-15b-5p
- hsa-miR-16-5p
- hsa-miR-17-5p
- hsa-miR-181a-5p
- hsa-miR-181b-5p
- hsa-miR-182-5p
- hsa-miR-185-5p
- hsa-miR-18a-3p
- hsa-miR-18a-5p
- hsa-miR-192-5p
- hsa-miR-193b-3p
- hsa-miR-195-5p
- hsa-miR-196a-5p
- hsa-miR-197-3p
- hsa-miR-199a-5p
- hsa-miR-19b-1-5p
- hsa-miR-200c-3p
- hsa-miR-21-5p
- hsa-miR-215-5p
- hsa-miR-218-5p
- hsa-miR-221-3p
- hsa-miR-222-3p
- hsa-miR-223-3p
- hsa-miR-23b-3p
- hsa-miR-24-3p
- hsa-miR-26a-5p
- hsa-miR-26b-5p
- hsa-miR-296-3p
- hsa-miR-29a-3p
- hsa-miR-30b-5p
- hsa-miR-30c-5p
- hsa-miR-30d-5p
- hsa-miR-320a-3p
- hsa-miR-320b
- hsa-miR-324-3p
- hsa-miR-328-3p
- hsa-miR-330-5p
- hsa-miR-335-5p
- hsa-miR-34a-5p
- hsa-miR-378a-3p
- hsa-miR-423-3p
- hsa-miR-425-5p
- hsa-miR-484
- hsa-miR-615-3p
- hsa-miR-744-5p
- hsa-miR-760
- hsa-miR-769-3p
- hsa-miR-877-5p
- hsa-miR-92a-1-5p
- hsa-miR-92a-3p
- hsa-miR-93-3p
- hsa-miR-96-5p
- hsa-miR-98-5p
- hsa-miR-99a-5p

microRNA set: GO0070423 nucleotide binding oligomerization domain containing signaling pathway
